Set: DG(22:1n9/0:0/22:4n6)
Species: Homo sapiens
Database: Harmonizome dataset HMDB Metabolites of Enzymes
Link: http://www.hmdb.ca/metabolites/HMDB56259
Set type: metabolite
Association: protein-metabolite associations by manual literature curation
Measurement: association by literature curation

Genes (108):
PRKCG, PLCD4, CDC42BPA, KSR1, PLPP2, UNC13A, CHPT1, PNLIPRP3, PLEKHM3, DGKA, PLEKHM1, PLCB1, CEL, LIPC, MOGAT3, DEF8, CDC42BPB, TNS2, PNPLA4, PLCH2, PGS1, RASSF1, SLC27A1, PRKCA, DGAT2,
CDS2, MYO9B, PRKCD, DGKI, PRKCH, PNPLA3, STAC3, PLCH1, UNC13C, PLCB2, DGKG, RAF1, PCYT1A, VAV2, PRKD1, LIPE, DGKB, GMIP, TRPC7, PRKCZ, LPL, ARHGEF28, PLCE1, DGKD, ROCK2,
AGK, UNC13B, PNLIP, SGMS1, KSR2, PNLIPRP2, ARHGAP29, BRAF, PLCD3, AWAT2, ROCK1, PLCD1, LIPF, PLCZ1, LIPG, PRKCB, MOGAT2, PLCB4, CIT, PRKCE, PLPP3, GAL3ST1, DGKQ, PNLIPRP1, PRKCI,
PLPP1, PLCB3, VAV3, PRKD2, RASGRP2, PLCG2, ARAF, AWAT1, DAGLA, CDC42BPG, CDS1, SGMS2, RASGRP1, DGAT2L6, DGKK, RASGRP4, DGAT1, PRKCQ, DGKH, PLCG1, ARHGAP45, ARHGEF2, PRKD3, DAGLB, PITPNM1,
TRPC3, DGKE, AKAP13, CDIPT, TRPC6, MOGAT1, RAPGEF2, PNPLA2
